Pathway: erlotinib pharmacodynamics pathway
Species: Homo sapiens
Database: Rat Genome Database Pathway Ontology annotations
Description: The pathway of erlotinib-target interaction and of the biochemical or physiological responses to drug. Erlotinib is the second (after gefitinib) selective inhibitor of EGFR whose mutations within the tyrosine kinase domain have been associated with hyperactive epidermal growth factor signaling in non-small cell lung cancers. Genetic variations can cause differences in the response of the organism to the drug.
Identifier: PW:0000874
Parent terms: is a erlotinib drug pathway
Evidence codes: EXP inferred from experiment

Genes annotated directly (3):
- ABCB1 (ATP binding cassette subfamily B member 1): EXP from SMPDB
- ABCG2 (ATP binding cassette subfamily G member 2 (JR blood group)): EXP from SMPDB
- EGFR (epidermal growth factor receptor): EXP from SMPDB
